melatonin biosynthetic process
Bos taurus, Gene Ontology annotations

The chemical reactions and pathways resulting in the formation of melatonin (N-acetyl-5-methoxytryptamine).

Identifier: GO:0030187
Synonyms: melatonin anabolism; melatonin biosynthesis; melatonin formation; melatonin synthesis
Parent terms: is a melatonin metabolic process; is a indole-containing compound biosynthetic process; is a hormone biosynthetic process
Aspect: biological process
Evidence codes: IBA biological aspect of ancestor; IEA electronic annotation; ISS sequence or structural similarity

Genes annotated directly (2):
- AANAT (aralkylamine N-acetyltransferase): involved in, IEA
- ASMT (acetylserotonin O-methyltransferase): involved in, ISS; IBA; IEA
